Organism: Homo sapiens
Source: Harmonizome dataset GeneRIF Biological Term Annotations
Set type: biological term
Association: gene-biological term associations from literature-supported statements describing functions of genes
Measurement: association by literature curation

Genes (171):
MPDZ, CKS1B, CREB1, TNXB, PPARG, KISS1, MICU1, KHDRBS1, TAF1, C8G, GYPC, HLA-DRB1, P2RX1, ESR2, RASSF1, CYSLTR1, C9, CRYGC, ALB, LY96, DCLRE1C, CD44, QKI, SMN2, NUTM1,
GJA3, VEGFA, COL1A2, PTGER2, GRN, LCN1, ETV5, CRYGB, MCOLN1, GNAT3, RBP4, CSNK2A1, SERPINC1, LNX2, SLC25A31, IL12A, RPS6KA3, PDIA2, PDGFRB, KCNJ1, AQP2, XIAP, ROPN1, LGI4, RETN,
LEP, RUNX3, RPS6KA1, MMP1, ABCB1, BDNF, PATJ, TRPA1, AGER, BMP2, C8B, TEKT1, GABRE, CABYR, MECP2, SP3, CRH, SLC2A3, ENTPD1, PXN, MSI1, C8A, CXCR4, GNA11, SOD1,
GJB2, PTGS2, KISS1R, POU5F1, RYR1, AK1, TNFSF13B, CDKN2A, CCAR2, LUZP4, CSF2, SLC2A2, CCR2, HTN3, HAS2, CXCR3, PIKFYVE, FLI1, IGL, CTSG, RASGEF1B, UGT1A1, KARS1, JAK2, TP53,
MDM2, RXRA, TMEFF2, KAT2B, TBX19, POLG, APP, MYC, CRKL, PRKG2, FOXP3, ROMO1, TOP2A, CFH, BMP3, CHRNA7, CRYGD, MAPK3, AIRE, HLA-A, ARMS2, PIK3CA, IL10, HLA-B, ALDH2,
CEBPA, SLC2A1, JUNB, CALR, ATN1, HNF1B, BACE1, GRIN3A, EP300, GAPDHS, KCNIP1, TGFB1, EGLN2, IL1RN, APOA1, CKS1BP7, PPM1D, SKP2, CATSPER1, PRIMA1, ESRRB, UCHL1, FLT3LG, CLEC9A, SP1,
CTNNBIP1, LNX1, PAX3, CDH1, SLC26A3, BLVRA, HMOX1, BRD4, UCP2, PRKN, NOTCH1, MAP3K10, TSG101, TEC, CHRNA6, PICK1, CR1, TNF, TREX1, BACE2, PAXIP1

Gene set: principal
